# HSPD1

Organism: Homo sapiens
Source: miEAA, miRTarBase mature

microRNAs (26):
hsa-miR-4465, hsa-miR-744-5p, hsa-miR-876-5p, hsa-miR-4513, hsa-miR-1297, hsa-miR-6513-3p, hsa-miR-16-5p, hsa-miR-197-3p, hsa-miR-5003-3p, hsa-miR-6516-3p, hsa-miR-1-3p, hsa-miR-134-5p, hsa-miR-3167, hsa-miR-26b-5p, hsa-miR-335-3p, hsa-miR-6857-3p, hsa-miR-324-5p, hsa-miR-3136-5p, hsa-miR-214-3p, hsa-miR-4439, hsa-miR-6855-3p, hsa-miR-498-5p, hsa-miR-331-3p, hsa-miR-125b-5p, hsa-miR-3118,
hsa-miR-26a-5p
